Chiloscyllium plagiosum: curated Gene Ontology annotations
Source: UniProt-GOA
Evidence codes: ISS sequence or structural similarity

skeletal muscle satellite cell migration (biological process, GO:1902766)
- D7R0T3 (Ras-like protein family member A): involved in, ISS
- ras (Ras protein): involved in, ISS

wound healing, spreading of cells (biological process, GO:0044319)
- D7R0T3: involved in, ISS
- ras: involved in, ISS
